Organism: Homo sapiens
Source: ChEA3 tissue library, innate immunity
Content: genes co-expressed with the factor in samples of this tissue

Co-expressed genes (300):
BAZ1B MDC1 CHAMP1 SSRP1 SF3B3 PAICS UBAP2L PTMA HNRNPA1 ELAVL1 SUPT16H GAS2 TICRR CTCF ONECUT2 SMARCC1 MCM8 MCM4 RPL7L1 GINS1 HSP90AB1 AKAP1 MGAT3 PRR11 ADNP
SIGLEC29P CENPF NKD2 RUMY3 ATAD2 CSNK2A1 CCT2 KPNB1 DNAJC12 PBK PRAC2 SIGLEC28P ILF3 CIT NUP155 RPRD2 ERLEC1P1 HNRNPD GMPS ASPM NCAPG2 TOP2A CDC25A DROSHA IFITM5
GLRB DUSP5P1 SRPK1 CSE1L PARP1 LARP1 MNX1 RAD21 INCENP TUBA1B SLFN13 TIMELESS RP11-551L14.8 NOLC1 SMC2 CYB5B KIF14 VARS1 ZNRF2P2 MBTPS1 DDX19A DCAF7 NAT10 PABPC1 SHISA7
NPEPPS NCAPG RP4-657E11.10 CCAR1 AC005682.6 MFAP3L PRC1 NCAPD2 TUBB AC108463.2 TMPO SHCBP1 CBX2 PRKDC PDLIM1 DLGAP5 TRDJ3 NUF2 TCL1B POLQ GTF2I ELOVL6 DDN KIF11 RP11-325P15.1
CAND1 BRI3BP OXCT1 TCL1A CCDC68 KIF2C SMG7 STIL THNSL1 SLC10A5 USP10 SNX18P7 NEK2 MKI67 HSPD1 EEF1G UTP20 KPNA2 CCNB1IP1 RPL6 NUP205 ANO4 SIX4 ANP32B POM121C
R3HDM1 C12orf75 PTGES3 FTSJ3 WNT10B RPL12P10 SLC25A23 WDR59 VIRMA RP11-599J14.2 TRDC ZDHHC11 EPRS1 PANK1 SMC4 CSPP1 PPAT HNRNPU BMS1 SRSF1 PPM1G KNTC1 DIPK1C TIGD4 SIX1
FOXM1 BRCA1 GEMIN5 KIF20B NKAIN2 ESPL1 CDH24 CDCA2 HEATR1 LCT ODF2 HNRNPUL1 SART3 AURKA RFWD3 STMN1 KNL1 FAM220CP GXYLT2 DDX42 SPDL1 IPO5 CENPE NSD2 TPX2
CDC6 GLT1D1 RP11-520B13.8 SRSF9 NAE1 FOXK2 ZNF705EP RAB40B KMT5A TUBA8 PGAM5 BUB1B KIF15 ZMYND8 TCERG1 PARPBP SIN3A GTSF1 ANP32E SNRNP200 ADAMTS18 TFDP1 XPOT SMARCA4 LIG3
PUS7 TARS1 USP13 GSE1 USP7 UTP4 C9orf40 RP11-381E24.1 RBMX EHMT2 TAF4 CHD4 RAN SKA3 PRRC2A BRIX1 XPO1 ACTG1 HOXB4 UPF2 CHAF1A B4GALNT1 ARHGAP11A DCAF1 PRRC2C
RUMY4 CEP55 U2SURP PA2G4 ETV4 LDHB HCAR1 DKC1 HDAC2 PIP5K1A NUSAP1 TNPO2 ILF2 AMBN HMGB1 DHX9 MYBPH POLR1G KCNMB2 RPL4 WDR3 RBM28 GATAD2B TIAL1 RP11-603J24.9
HNRNPC ZNF146 NLRP6 ADORA1 BUB1 BCL7A NDC1 MTREX GNG13 ZNF512B GOLGA8UP NUP153 TTK MYBPC2 USP1 MPHOSPH10 RAD54L SGO2 RAPGEF5 HMMR KIFC1 PRICKLE1 PDCD11 POGZ RP11-415I12.2
ORC1 DNM1L NNT CYP2C8 KHSRP SUB1 CDCA8 TRRAP RHPN2 SPATS2 HNRNPR TOPBP1 POLE KHDRBS1 DDX18 PLEKHH1 POM121 TSR1 DTL ARID1A ZNF217 RP11-22B23.2 TRDJ2 ODC1 EPHB4

Transcription factor: TERF2 (telomeric repeat binding factor 2)
